Disease: Spinocerebellar ataxia type 1
Species: Homo sapiens
Database: Orphanet rare diseases and associated genes
Description: Spinocerebellar ataxia type 1 (SCA1) is a subtype of type I autosomal dominant cerebellar ataxia (ADCA type I) characterized by dysarthria, writing difficulties, limb ataxia, and commonly nystagmus and saccadic abnormalities.
Identifier: ORPHA:98755
Parent terms: is a Autosomal dominant cerebellar ataxia type I; is a Huntington disease-like syndrome; is a Rare genetic brainstem or cerebellar disorder with ophthalmic involvement as a major feature; is a Rare brainstem or cerebellar disorder with ophthalmic involvement as a major feature

Associated genes (1):
- ATXN1 (ataxin 1): disease-causing germline mutation(s)
